Organism: Homo sapiens
Source: Enrichr library Virus-Host PPI P-HIPSTer 2020
Set type: human proteins that interact, or are predicted to interact, with a virus or viral protein
Resource: http://phipster.org/

Genes (126):
- ABL1 (ABL proto-oncogene 1, non-receptor tyrosine kinase)
- ACBD7 (acyl-CoA binding domain containing 7)
- ACTN1 (actinin alpha 1)
- APC (APC regulator of Wnt signaling pathway)
- APC2 (APC regulator of Wnt signaling pathway 2)
- APP (amyloid beta precursor protein)
- ATM (ATM serine/threonine kinase)
- B2M (beta-2-microglobulin)
- BAG3 (BAG cochaperone 3)
- BARHL1 (BarH like homeobox 1)
- BARHL2 (BarH like homeobox 2)
- BARX1 (BARX homeobox 1)
- CDC16 (cell division cycle 16)
- CDX4 (caudal type homeobox 4)
- CHERP (calcium homeostasis endoplasmic reticulum protein)
- CLTC (clathrin heavy chain)
- CREB3L1 (cAMP responsive element binding protein 3 like 1)
- CTNNB1 (catenin beta 1)
- CUL1 (cullin 1)
- DLX5 (distal-less homeobox 5)
- DRGX (dorsal root ganglia homeobox)
- DUX4 (double homeobox 4)
- DUX4L2 (double homeobox 4 like 2 (pseudogene))
- DUX4L3 (double homeobox 4 like 3 (pseudogene))
- DUX4L4 (double homeobox 4 like 4 (pseudogene))
- DUX4L5 (double homeobox 4 like 5 (pseudogene))
- DUX4L6 (double homeobox 4 like 6 (pseudogene))
- DUX4L7 (double homeobox 4 like 7 (pseudogene))
- DUX4L9 (double homeobox 4 like 9 (pseudogene))
- DUXA (double homeobox A)
- EP300 (EP300 lysine acetyltransferase)
- EPHX4 (epoxide hydrolase 4)
- EZR (ezrin)
- GBX2 (gastrulation brain homeobox 2)
- GRB2 (growth factor receptor bound protein 2)
- GRK2 (G protein-coupled receptor kinase 2)
- H2BC21 (H2B clustered histone 21)
- HGS (hepatocyte growth factor-regulated tyrosine kinase substrate)
- HHEX (hematopoietically expressed homeobox)
- HLX (H2.0 like homeobox)
- HMGB1 (high mobility group box 1)
- HOMEZ (homeobox and leucine zipper encoding)
- HOXA1 (homeobox A1)
- HOXA13 (homeobox A13)
- HOXC6 (homeobox C6)
- HOXC8 (homeobox C8)
- HOXD1 (homeobox D1)
- HOXD3 (homeobox D3)
- HOXD8 (homeobox D8)
- HSPA4 (heat shock protein family A (Hsp70) member 4)
- HSPA5 (heat shock protein family A (Hsp70) member 5)
- HSPA8 (heat shock protein family A (Hsp70) member 8)
- IRX2 (iroquois homeobox 2)
- IRX5 (iroquois homeobox 5)
- ISX (intestine specific homeobox)
- LHX4 (LIM homeobox 4)
- LIG4 (DNA ligase 4)
- MACF1 (microtubule actin crosslinking factor 1)
- MEIS2 (Meis homeobox 2)
- MSN (moesin)
- MT-ND4L (mitochondrially encoded NADH 4L dehydrogenase)
- NANOG (Nanog homeobox)
- NCOR1 (nuclear receptor corepressor 1)
- NKX2-1 (NK2 homeobox 1)
- NKX2-4 (NK2 homeobox 4)
- NKX2-5 (NK2 homeobox 5)
- NKX2-8 (NK2 homeobox 8)
- NKX6-3 (NK6 homeobox 3)
- O75505
- OTX2 (orthodenticle homeobox 2)
- PEX5 (peroxisomal biogenesis factor 5)
- PGAP1 (post-GPI attachment to proteins inositol deacylase 1)
- PIK3R1 (phosphoinositide-3-kinase regulatory subunit 1)
- POU2F1 (POU class 2 homeobox 1)
- POU3F1 (POU class 3 homeobox 1)
- POU5F1B (POU class 5 homeobox 1B)
- PPME1 (protein phosphatase methylesterase 1)
- PPP2R5C (protein phosphatase 2 regulatory subunit B'gamma)
- PROP1 (PROP paired-like homeobox 1)
- PRPF6 (pre-mRNA processing factor 6)
- PRRX1 (paired related homeobox 1)
- PTK2 (protein tyrosine kinase 2)
- PTK2B (protein tyrosine kinase 2 beta)
- PTPRR (protein tyrosine phosphatase receptor type R)
- RAD23B (RAD23 nucleotide excision repair protein B)
- RNF19B (ring finger protein 19B)
- RPL13 (ribosomal protein L13)
- SGTA (small glutamine rich tetratricopeptide repeat co-chaperone alpha)
- SIN3B (SIN3 transcription regulator family member B)
- SIX1 (SIX homeobox 1)
- SIX6 (SIX homeobox 6)
- SOX2 (SRY-box transcription factor 2)
- SPTA1 (spectrin alpha, erythrocytic 1)
- SPTBN5 (spectrin beta, non-erythrocytic 5)
- SRC (SRC proto-oncogene, non-receptor tyrosine kinase)
- STAT1 (signal transducer and activator of transcription 1)
- STAT3 (signal transducer and activator of transcription 3)
- STX3 (syntaxin 3)
- STX4 (syntaxin 4)
- TLN2 (talin 2)
- TNNI1 (troponin I1, slow skeletal type)
- TNNI2 (troponin I2, fast skeletal type)
- TRIM28 (tripartite motif containing 28)
- TUBA1A (tubulin alpha 1a)
- TUBA1B (tubulin alpha 1b)
- TUBG1 (tubulin gamma 1)
- ULK3 (unc-51 like kinase 3)
- VARS1 (valyl-tRNA synthetase 1)
- VSX2 (visual system homeobox 2)
- YWHAE (tyrosine 3-monooxygenase/tryptophan 5-monooxygenase activation protein epsilon)
- YWHAQ (tyrosine 3-monooxygenase/tryptophan 5-monooxygenase activation protein theta)
- YWHAZ (tyrosine 3-monooxygenase/tryptophan 5-monooxygenase activation protein zeta)
- ZKSCAN2 (zinc finger with KRAB and SCAN domains 2)
- ZKSCAN4 (zinc finger with KRAB and SCAN domains 4)
- ZKSCAN7 (zinc finger with KRAB and SCAN domains 7)
- ZNF165 (zinc finger protein 165)
- ZNF213 (zinc finger protein 213)
- ZNF24 (zinc finger protein 24)
- ZNF263 (zinc finger protein 263)
- ZNF446 (zinc finger protein 446)
- ZNF449 (zinc finger protein 449)
- ZNF500 (zinc finger protein 500)
- ZSCAN10 (zinc finger and SCAN domain containing 10)
- ZSCAN12 (zinc finger and SCAN domain containing 12)
- ZSCAN16 (zinc finger and SCAN domain containing 16)
- ZSCAN31 (zinc finger and SCAN domain containing 31)

Gene set: Influenza A virus (A/Korea/426/1968(H2N2)) membrane protein M1 (gene: M1)
